# StemCell_Enk06_139genes

Organism: Homo sapiens
Source: GeneSigDB
Tissue: Stem Cell
Study organism: Human
Platform: affy_HG-Focus
Source paper: PMID 16434974, Table11

Table 1. Gene expression changes in intact human epidermis following in vivo UVB irradiation Genes with at least twofold changes in expression in all volunteers at least at one time-point are listed.

Genes (130):
AKR1B10 ARHGDIB BAD BAG3 BAG5 BAK1 BCL2 BIRC5 BNIP3 BNIP3L BUB1B CASP3 CASP4 CASP8 CAT CBX4 CCN2 CCNA2 CCNB2 CCND1 CCND2 CCNG2 CDC20 CDC25B CDC5L
CDK1 CDK7 CDKN1C CDKN3 CIDEA CKS1B CMC4 CSE1L CXCL14 CXCL8 CXCR2 DAPK1 DEFB4A DIAPH2 DNASE1L3 DPP4 E2F6 F12 FEM1B FOSB FOXN3 FOXO1 GPX4 GSPT1 H1-2
H2AC19 H2AC8 H2BC10 H2BC12 H2BC21 H2BC6 H2BC7 HCP5 HPSE IFI27 IFITM2 IFITM3 IL13RA1 IL18 IL1R2 IL20RA IL24 IL33R IL6R IRF7 KPNA2 MAD2L1 MAPK6 MCM2 MCM3
MCM5 MCM6 MMP1 MMP3 MX1 MYC NCAPG NDC80 NME6 OAS3 OSMR OXSR1 PARD3 PCNA PDCD4 PGF PHLDA1 PI3 PLK1 PLK4 PPM1D PRDX2 PRIM1 PROCR PTGS2
PTTG1 RFC5 RNASEH2A RPA3 RRM2 S100A2 S100A6 S100A7 S100A8 S100A9 S100P SELENOP SEMA4D SERPINA1 SERPINB1 SERPINB13 SERPINB3 SMNDC1 SOCS1 STK17A STK17B STRN3 TGFA TIMP1 TNFAIP3
TNFRSF10B TPX2 TYMP UBE4B XPC
